Organism: Drosophila melanogaster
Source: FlyEnrichr library GO Biological Process 2018
Set type: genes annotated to a Gene Ontology biological process

Genes (30):
egr, Gadd45, aop, Aplip1, Tak1, Jra, Cka, p38c, Rac2, Mkk4, Atf-2, Mekk1, Cdc42, Src42A, Pak, hppy, Mtl, puc, pyd, cno, msn, Shark, lic, bsk, Rac1,
hep, Src64B, slpr, Btk, kay

Set: stress-activated MAPK cascade (GO:0051403)
